Disease: Brugada syndrome 4
Species: Danio rerio
Database: Alliance of Genome Resources disease annotations
Description: A Brugada syndrome that has material basis in heterozygous mutation in the gene encoding the beta-2 subunit of the voltage-dependent L-type calcium channel (CACNB2) on chromosome 10p12.
Identifier: DOID:0110221
Synonyms: BRGDA4; CACNB2-RELATED CONDITION
Parent terms: is a Brugada syndrome
Evidence codes: IEA electronic annotation

Associated genes (2):
- cacnb2b (calcium voltage-gated channel auxiliary subunit beta 2b): implicated via orthology, IEA based on CACNB2 (Hsa)
- cacnb2a (calcium voltage-gated channel auxiliary subunit beta 2a): implicated via orthology, IEA based on CACNB2 (Hsa)
